Set: PMC6754917-4202563.f1.docx-0-CDK2 CDK2
Species: Homo sapiens
Database: Enrichr library Rummagene kinases
Study: PMC6754917
Set type: gene sets mined from supplementary tables of open-access papers
Resource: https://rummagene.com/

Genes (23):
CDK5 CEBPA CHEK1 CHRM1 CHRM2 CHRM3 CHRM4 CHRM5 CPT1A CRYZ CSNK2A1 CSNK2A3 CXCR3 CYP19A1 CYP2D6 CYP2D7 CYP2J2 CYP7A1 DPP4 DRD1 DRD2 DRD3 DRD4
